# Microglia cells, Temporal cortex

Organism: Homo sapiens
Source: singleCellBase
Tissue: Temporal cortex

Markers, PMID 33028830 (2):
C1QB CCTS5

Papers: Identification of epilepsy-associated neuronal subtypes and gene expression underlying epileptogenesis
